Gene list: IP6K1
Species: Homo sapiens
Database: Harmonizome dataset Pathway Commons Protein-Protein Interactions
Description: inositol hexakisphosphate kinase 1. This gene encodes a member of the inositol phosphokinase family. The encoded protein may be responsible for the conversion of inositol hexakisphosphate (InsP6) to diphosphoinositol pentakisphosphate (InsP7/PP-InsP5). It may also convert 1,3,4,5,6-pentakisphosphate (InsP5) to PP-InsP4. Alternatively spliced transcript variants have been described. [provided by RefSeq, Jun 2011] (NCBI Entrez Gene Database, 9807)
Link: http://www.ncbi.nlm.nih.gov/gene/9807
Set type: interacting protein
Association: protein-protein associations from low-throughput or high-throughput protein-protein interaction data
Measurement: association by data aggregation

Genes (5):
CACNA1A NRF1 RAB3IL1 UBC EXOSC7
